Organism: Mus musculus (genes given as human orthologs)
Source: Harmonizome dataset MPO Gene-Phenotype Associations
Set type: phenotype
Association: gene-phenotype associations from phenotyping studies of knockout mice
Measurement: association by various assays depending on phenotype

Genes (38):
- ADAMTS20 (ADAM metallopeptidase with thrombospondin type 1 motif 20)
- AP3B1 (adaptor related protein complex 3 subunit beta 1)
- COP1 (COP1 E3 ubiquitin ligase)
- DOCK7 (dedicator of cytokinesis 7)
- EDN3 (endothelin 3)
- EDNRB (endothelin receptor type B)
- EIF3C (eukaryotic translation initiation factor 3 subunit C)
- ERCC2 (ERCC excision repair 2, TFIIH core complex helicase subunit)
- FREM2 (FRAS1 related extracellular matrix 2)
- GLI3 (GLI family zinc finger 3)
- GPC3 (glypican 3)
- GPR161 (G protein-coupled receptor 161)
- GTF2IRD1 (GTF2I repeat domain containing 1)
- KIT (KIT proto-oncogene, receptor tyrosine kinase)
- KITLG (KIT ligand)
- LMX1A (LIM homeobox transcription factor 1 alpha)
- MCOLN3 (mucolipin TRP cation channel 3)
- MITF (melanocyte inducing transcription factor)
- MYO10 (myosin X)
- MYSM1 (Myb like, SWIRM and MPN domains 1)
- NSDHL (NAD(P) dependent 3-beta-hydroxysteroid dehydrogenase NSDHL)
- PAX3 (paired box 3)
- PAX6 (paired box 6)
- PCBD1 (pterin-4 alpha-carbinolamine dehydratase 1)
- PFAS (phosphoribosylformylglycinamidine synthase)
- PLXNB2 (plexin B2)
- PTCH1 (patched 1)
- PXDN (peroxidasin)
- RPL24 (ribosomal protein L24)
- RPL38 (ribosomal protein L38)
- RPS7 (ribosomal protein S7)
- RUVBL2 (RuvB like AAA ATPase 2)
- SEMA4C (semaphorin 4C)
- SNAI2 (snail family transcriptional repressor 2)
- SOX10 (SRY-box transcription factor 10)
- TBX10 (T-box transcription factor 10)
- TYR (tyrosinase)
- ZIC2 (Zic family zinc finger 2)

Set: white spotting
the appearance of patches of white fur (Mammalian Phenotype Ontology, MP_0002938)
Link: http://www.informatics.jax.org/searches/Phat.cgi?id=MP:0002938
